Disease: microcephaly and chorioretinopathy 2
Species: Homo sapiens
Database: Alliance of Genome Resources disease annotations
Description: A syndrome that is characterized by delayed psychomotor development, visual impairment, and short stature and has material basis in homozygous mutation in the PLK4 gene.
Identifier: DOID:0080106
Synonyms: MCCRP2; Microcephaly and Chorioretinopathy, Autosomal Recessive, 2
Parent terms: is a autosomal recessive disease; is a Microcephaly and Chorioretinopathy
Evidence codes: IAGP association of genotype and phenotype

Associated genes (1):
- PLK4 (polo like kinase 4): implicated, IAGP
